11207349-Supp2
Homo sapiens, Harmonizome dataset GeneSigDB Published Gene Signatures

Study: PMID:11207349
Link: http://genesigdb.org/genesigdb/signaturedetail.jsp?signatureId=11207349-Supp2
Set type: PubMedID
Association: gene-PubMedID associations by PubMedID of publication reporting gene signature
Measurement: association by data aggregation

Genes (150):
- ABCD3 (ATP binding cassette subfamily D member 3)
- ACTR1A (actin related protein 1A)
- ADSL (adenylosuccinate lyase)
- AGO2 (argonaute RISC catalytic component 2)
- ALCAM (activated leukocyte cell adhesion molecule)
- ATN1 (atrophin 1)
- ATP6AP1 (ATPase H+ transporting accessory protein 1)
- BTG3 (BTG anti-proliferation factor 3)
- C17orf58 (chromosome 17 open reading frame 58)
- C1GALT1 (core 1 synthase, glycoprotein-N-acetylgalactosamine 3-beta-galactosyltransferase 1)
- CALM1 (calmodulin 1)
- CBL (Cbl proto-oncogene)
- CBX3 (chromobox 3)
- CCN2 (cellular communication network factor 2)
- CCNA2 (cyclin A2)
- CCND1 (cyclin D1)
- CCNY (cyclin Y)
- CCT6A (chaperonin containing TCP1 subunit 6A)
- CD63 (CD63 molecule)
- CDC123 (cell division cycle 123)
- CDK4 (cyclin dependent kinase 4)
- CDKN2C (cyclin dependent kinase inhibitor 2C)
- CEP57 (centrosomal protein 57)
- CHEK1 (checkpoint kinase 1)
- CKS1B (CDC28 protein kinase regulatory subunit 1B)
- COL9A3 (collagen type IX alpha 3 chain)
- COMT (catechol-O-methyltransferase)
- COX6C (cytochrome c oxidase subunit 6C)
- CRAT (carnitine O-acetyltransferase)
- CREB1 (cAMP responsive element binding protein 1)
- CRYAB (crystallin alpha B)
- CSDE1 (cold shock domain containing E1)
- CTNNA1 (catenin alpha 1)
- CTNNB1 (catenin beta 1)
- CTPS1 (CTP synthase 1)
- CTSK (cathepsin K)
- CUL2 (cullin 2)
- CXXC5 (CXXC finger protein 5)
- DEAF1 (DEAF1 transcription factor)
- DERA (deoxyribose-phosphate aldolase)
- DLGAP5 (DLG associated protein 5)
- DLL1 (delta like canonical Notch ligand 1)
- DOCK7 (dedicator of cytokinesis 7)
- DPM1 (dolichyl-phosphate mannosyltransferase subunit 1, catalytic)
- E2F3 (E2F transcription factor 3)
- ELAVL1 (ELAV like RNA binding protein 1)
- EMC1 (ER membrane protein complex subunit 1)
- ENPP1 (ectonucleotide pyrophosphatase/phosphodiesterase 1)
- EPHB4 (EPH receptor B4)
- ERBB2 (erb-b2 receptor tyrosine kinase 2)
- FABP5 (fatty acid binding protein 5)
- FAH (fumarylacetoacetate hydrolase)
- FGFR4 (fibroblast growth factor receptor 4)
- FKBP5 (FKBP prolyl isomerase 5)
- FOXM1 (forkhead box M1)
- GABRP (gamma-aminobutyric acid type A receptor subunit pi)
- GALE (UDP-galactose-4-epimerase)
- GART (phosphoribosylglycinamide formyltransferase, phosphoribosylglycinamide synthetase, phosphoribosylaminoimidazole synthetase)
- GCSH (glycine cleavage system protein H)
- GDI2 (GDP dissociation inhibitor 2)
- GMPS (guanosine monophosphate synthase)
- GNA12 (G protein subunit alpha 12)
- GNAS (GNAS complex locus)
- GRB2 (growth factor receptor bound protein 2)
- HDAC3 (histone deacetylase 3)
- HMGN3 (high mobility group nucleosomal binding domain 3)
- HP1BP3 (heterochromatin protein 1 binding protein 3)
- IARS1 (isoleucyl-tRNA synthetase 1)
- IKZF1 (IKAROS family zinc finger 1)
- ILF2 (interleukin enhancer binding factor 2)
- IRF1 (interferon regulatory factor 1)
- ISCU (iron-sulfur cluster assembly enzyme)
- ITGB1BP1 (integrin subunit beta 1 binding protein 1)
- ITGB8 (integrin subunit beta 8)
- KDM1A (lysine demethylase 1A)
- KIF5B (kinesin family member 5B)
- KRT8 (keratin 8)
- LETM1 (leucine zipper and EF-hand containing transmembrane protein 1)
- LPIN1 (lipin 1)
- LRPAP1 (LDL receptor related protein associated protein 1)
- LURAP1L (leucine rich adaptor protein 1 like)
- MAD2L1 (mitotic arrest deficient 2 like 1)
- MAPK1 (mitogen-activated protein kinase 1)
- MCM7 (minichromosome maintenance complex component 7)
- MED24 (mediator complex subunit 24)
- MLLT3 (MLLT3 super elongation complex subunit)
- MNAT1 (MNAT1 component of CDK activating kinase)
- MPL (MPL proto-oncogene, thrombopoietin receptor)
- MSH2 (mutS homolog 2)
- MSH6 (mutS homolog 6)
- MSN (moesin)
- MTHFD1 (methylenetetrahydrofolate dehydrogenase, cyclohydrolase and formyltetrahydrofolate synthetase 1)
- MVP (major vault protein)
- NAA15 (N-alpha-acetyltransferase 15, NatA auxiliary subunit)
- NCAPD3 (non-SMC condensin II complex subunit D3)
- NUP155 (nucleoporin 155)
- NUP93 (nucleoporin 93)
- OAZ1 (ornithine decarboxylase antizyme 1)
- OGT (O-linked N-acetylglucosamine (GlcNAc) transferase)
- PARD3 (par-3 family cell polarity regulator)
- PARP1 (poly(ADP-ribose) polymerase 1)
- PCNA (proliferating cell nuclear antigen)
- PDCD5 (programmed cell death 5)
- PDGFB (platelet derived growth factor subunit B)
- PFKP (phosphofructokinase, platelet)
- PHYH (phytanoyl-CoA 2-hydroxylase)
- POLR2F (RNA polymerase II, I and III subunit F)
- POM121 (POM121 transmembrane nucleoporin)
- PPP1CB (protein phosphatase 1 catalytic subunit beta)
- PRR29 (proline rich 29)
- PRSS23 (serine protease 23)
- PSIP1 (PC4 and SRSF1 interacting protein 1)
- PUM3 (pumilio RNA binding family member 3)
- PXN (paxillin)
- RAB9A (RAB9A, member RAS oncogene family)
- RPA3 (replication protein A3)
- RSU1 (Ras suppressor protein 1)
- SDHA (succinate dehydrogenase complex flavoprotein subunit A)
- SEPHS1 (selenophosphate synthetase 1)
- SERBP1 (SERPINE1 mRNA binding protein 1)
- SF3A3 (splicing factor 3a subunit 3)
- SIGMAR1 (sigma receptor chaperone 1)
- SLC35B1 (solute carrier family 35 member B1)
- SLC43A3 (solute carrier family 43 member 3)
- SMAD2 (SMAD family member 2)
- SMAD4 (SMAD family member 4)
- SNRPD1 (small nuclear ribonucleoprotein D1 polypeptide)
- SOD1 (superoxide dismutase 1)
- SPHAR
- SRSF4 (serine and arginine rich splicing factor 4)
- ST13 (ST13 Hsp70 interacting protein)
- STAM (signal transducing adaptor molecule)
- TAF1 (TATA-box binding protein associated factor 1)
- THOC1 (THO complex subunit 1)
- TMEM127 (transmembrane protein 127)
- TOB1 (transducer of ERBB2, 1)
- TP53BP2 (tumor protein p53 binding protein 2)
- TSPAN31 (tetraspanin 31)
- TUBB (tubulin beta class I)
- TUBGCP3 (tubulin gamma complex component 3)
- TUT4 (terminal uridylyl transferase 4)
- UBE2B (ubiquitin conjugating enzyme E2 B)
- USP6NL (USP6 N-terminal like)
- VAV3 (vav guanine nucleotide exchange factor 3)
- VLDLR (very low density lipoprotein receptor)
- XRCC6 (X-ray repair cross complementing 6)
- YBX3 (Y-box binding protein 3)
- YES1 (YES proto-oncogene 1, Src family tyrosine kinase)
- ZFP36L1 (ZFP36 like 1 zinc finger CCCH-type)
- ZNF22 (zinc finger protein 22)
